Compound: Irinotecan hydrochloride
Species: Homo sapiens
Database: DSigDB
Evidence: ChEMBL activity

Targets (1):
- HSD17B10 (hydroxysteroid 17-beta dehydrogenase 10): Potency 25118.9 nM
